GO term: oogenesis
Species: Macaca mulatta
Database: Gene Ontology annotations
Description: The complete process of formation and maturation of an ovum or female gamete from a primordial female germ cell. Examples of this process are found in Mus musculus and Drosophila melanogaster.
Identifier: GO:0048477
Synonyms: ovum development
Parent terms: is a germ cell development; is a female gamete generation
Child terms with annotated genes: oocyte differentiation (23); mammalian oogenesis stage (5); egg coat formation (1)
Aspect: biological process
Evidence codes: IBA biological aspect of ancestor; IEA electronic annotation

Genes annotated directly (2):
- STRA8 (stimulated by retinoic acid 8): involved in, IBA; IEA
- C7H14orf39 (chromosome 7 C14orf39 homolog): involved in, IBA; IEA

Genes annotated directly: involved in, IEA (12):
HORMAD1, IHO1, KAT8, KMT2D, LSM14B, MARF1, MDK, PIWIL2, PTN, RBM46, REC114, TRIP13

Genes annotated directly: involved in, IBA (5):
MEI4, NANOS1, NANOS2, NANOS3, PLD6

Further genes annotated to more specific terms (24):
NPR2 YTHDF2 TNFAIP6 ZNF830 ZAR1 ZGLP1 NPPC ZP3 MOS TDRD7 WASHC5 YTHDC2 EDNRA MEIOC RAB24 TDRKH PABPC4L EDN1 TDRD6 TDRD1 ZAR1L BMPR1B TDRD5 PABPC1L
